Set: Methiocarb
Species: Homo sapiens
Database: Harmonizome dataset CTD Gene-Chemical Interactions
Description: A carbamate ester obtained by the formal condensation of the phenolic group of 3,5-dimethyl-4-(methylsulfanyl)phenol with the carboxy group of methylcarbamic acid. (Chemical Entities of Biological Interest Ontology, CHEBI_38508)
Link: http://ctdbase.org/detail.go?type=chem&acc=D008714
Set type: chemical
Association: gene-chemical associations by manual literature curation
Measurement: association by literature curation

Genes (7):
ESR1, AR, ACHE, LHB, BCHE, IL2, ESR2
